Disease: familial adult myoclonic epilepsy 2
Species: Mus musculus
Database: Alliance of Genome Resources disease annotations
Description: A familial adult myoclonic epilepsy characterized by onset of tremor affecting the fingers, hand, and voice in adolescence or young adulthood with somewhat later onset of rhythmic myoclonic jerks and generalized tonic-clonic seizures that has material basis in a heterozygous 5-bp repeat expansion in STARD7 on chromosome 2q11.2.
Identifier: DOID:0111692
Synonyms: ADCME; BAFME2; benign adult familial myoclonic epilepsy 2; benign adult familial myoclonic epilepsy type 2; cortical myoclonus and epilepsy, autosomal dominant; FAME2
Parent terms: is a autosomal dominant disease; is a familial adult myoclonic epilepsy
Evidence codes: IEA electronic annotation

Associated genes (1):
- Stard7 (StAR related lipid transfer domain containing 7): implicated via orthology, IEA based on STARD7 (Hsa)
